trans-Golgi network
Caenorhabditis elegans, Gene Ontology annotations

The network of interconnected tubular and cisternal structures located within the Golgi apparatus on the side distal to the endoplasmic reticulum, from which secretory vesicles emerge. The trans-Golgi network is important in the later stages of protein secretion where it is thought to play a key role in the sorting and targeting of secreted proteins to the correct destination.

Identifier: GO:0005802
Synonyms: TGN; trans Golgi network
Parent terms: is a Golgi apparatus subcompartment
Child terms with annotated genes: trans-Golgi network membrane (5)
Aspect: cellular component
Evidence codes: IBA biological aspect of ancestor; IDA direct assay; IEA electronic annotation; ISS sequence or structural similarity

Genes annotated directly (8):
- apt-9 (ADP-ribosylation factor-binding protein GGA1): is active in, IBA | located in, IEA
- crp-1 (Cdc-42 Related Protein): located in, IDA PMID:15659649
- glo-1 (Ras-related protein Rab): is active in, IBA | located in, IEA
- R05D11.9 (Sphingomyelin phosphodiesterase 4): located in, ISS PMID:16517606
- rab-14 (Ras-related protein Rab-14): located in, IDA PMID:20921409; IEA
- rnf-145 (RING finger protein 145 homolog): located in, IDA PMID:33370778
- tpst-1 (Protein-tyrosine sulfotransferase A): located in, IDA PMID:20229090
- unc-69 (Short coiled-coil protein;Short coiled-coil protein homolog): colocalizes with, IBA

Genes annotated directly: is active in, IBA (29):
- aex-5 (Endoprotease aex-5)
- agef-1 (SEC7 domain-containing protein)
- apb-1 (AP complex subunit beta)
- apb-3 (AP-3 complex subunit beta)
- apm-1 (MHD domain-containing protein)
- apm-3 (MHD domain-containing protein)
- arl-5 (ADP-ribosylation factor-like protein 5)
- bli-4 (Endoprotease bli-4)
- C56A3.8 (Phosphatidylinositol 4-kinase type 2)
- cccp-1 (CARD domain-containing protein)
- F32D8.14 (Protein YIPF)
- kpc-1 (Furin-like protease kpc-1)
- pad-1 (Protein pad-1)
- phaf-1 (PHAF1 protein T01G9.2)
- rab-30 (Ras-related protein Rab-30)
- T03F1.12 (Protein SYS1 homolog)
- tat-1 (Phospholipid-transporting ATPase tat-1)
- tat-2 (Phospholipid-transporting ATPase)
- tat-5 (Phospholipid-transporting ATPase;putative phospholipid-transporting ATPase tat-5)
- tat-6 (Phospholipid-transporting ATPase)
- tbc-1 (TBC1 domain family member 23)
- trpp-6 (Trafficking protein particle complex subunit 6B)
- trpp-9 (Trafficking protein particle complex subunit 9)
- ubc-17 (putative ubiquitin-conjugating enzyme protein 17)
- unc-101 (AP-1 complex subunit mu-1-I;MHD domain-containing protein)
- W02D9.2 (Protein YIPF)
- Y47G6A.18 (Golgi phosphoprotein 3 homolog sauron)
- Y60A3A.19 (Protein YIPF)
- ZC8.6 (Phosphatidylinositol 4-kinase type 2)

Further genes annotated to more specific terms (5):
F54C8.7, scm-1, T19A6.1, Y45G5AM.9, Y57G11C.22
